Relations of Homo sapiens MCAM in curated interaction databases, through Pathway Commons

MCAM interacts with ABCB6 (BioGRID) [PMID 31536960]; ADRB2 (BioGRID) [PMID 24561123]; ANPEP (BioGRID) [PMID 34709727]; ARF6 (BioGRID) [PMID 34079125, 35844135]; ARL1 (BioGRID) [PMID 35844135]; ARL11 (BioGRID) [PMID 35844135]; ARL13B (BioGRID) [PMID 35844135]; ARL14 (BioGRID) [PMID 35844135]; ARL15 (BioGRID) [PMID 35844135]; ARL4C (BioGRID) [PMID 35844135]; ARL5A (BioGRID) [PMID 35844135]; ARL6 (BioGRID) [PMID 35844135]; ATF7IP (BIND/IntAct/HPRD) [PMID 15231748]; ATP11C (BioGRID) [PMID 26186194]; ATP6V0A1 (IntAct/BioGRID) [PMID 26186194, 28514442]; ATP6V0A2 (IntAct/BioGRID) [PMID 26186194, 28514442, 33961781]; ATP6V0D1 (BioGRID) [PMID 26186194]; C11orf52 (BioGRID) [PMID 34079125]; CA9 (BioGRID) [PMID 28692057]; CAV1 (BioGRID) [PMID 34079125]; CD9 (IntAct) [PMID 23289620, 26686862]; CDC42 (BioGRID) [PMID 31871319]; CFTR (IntAct) [PMID 31324722, 36012204]; CLDN4 (BioGRID) [PMID 36237976]; CLEC4A (BioGRID) [PMID 33961781].
MCAM interacts with CNTN1 (IntAct/BioGRID) [PMID 26186194, 28514442, 33961781]; CST5 (BioGRID) [PMID 33961781]; CTDSPL (IntAct/BioGRID) [PMID 27880917]; CYB5B (BioGRID) [PMID 31536960]; DIRAS3 (BioGRID) [PMID 34079125]; DPP4 (BioGRID) [PMID 34709727]; E2F4 (BioGRID) [PMID 35253629]; ERGIC1 (BioGRID) [PMID 34079125]; FBXO2 (BioGRID) [PMID 33961781]; FYN (BioGRID/HPRD) [PMID 9756930]; GJA1 (BioGRID) [PMID 34079125]; GJD3 (BioGRID) [PMID 34079125]; HRAS (IntAct/BioGRID) [PMID 30194290]; HSP90AA5P (BioGRID) [PMID 22939629]; HSPA1L (BioGRID) [PMID 22939629]; IFITM3 (BioGRID) [PMID 34709727]; KCNJ2 (IntAct) [PMID 32541000]; KCNK3 (IntAct) [PMID 36012204]; KRAS (IntAct/BioGRID) [PMID 30194290, 30639242, 34079125]; LAMA4 (IntAct/BioGRID) [PMID 26186194, 28514442, 33961781]; LAMP1 (IntAct/BioGRID) [PMID 29568061, 34079125]; LAMP2 (BioGRID) [PMID 34079125]; LAMP3 (BioGRID) [PMID 34079125]; LAMTOR1 (BioGRID) [PMID 34079125]; LGALS1 (BioGRID) [PMID 33961781].
MCAM interacts with LGALS3 (BioGRID) [PMID 29741757]; LGALS8 (IntAct/BioGRID) [PMID 26186194, 28514442]; LYN (BioGRID) [PMID 34079125]; MAPKAP1 (BioGRID) [PMID 31665642]; MARCKS (BioGRID) [PMID 34079125]; MLST8 (BioGRID) [PMID 31665642]; MTOR (BioGRID) [PMID 31665642]; NPC1 (BioGRID) [PMID 33144569]; NPM1 (IntAct/BioGRID) [PMID 30021884]; NRAS (IntAct/BioGRID) [PMID 30194290, 30639242]; PCNA (IntAct) [PMID 26030842]; PHLPP1 (BioGRID) [PMID 33397691]; PML (BioGRID) [PMID 34795231]; PTK2B (IntAct/HPRD) [PMID 11036077, 31413325]; RAB11A (BioGRID) [PMID 34079125, 37232246]; RAB25 (BioGRID) [PMID 37232246]; RAB2A (BioGRID) [PMID 34079125]; RAB35 (BioGRID) [PMID 33961781, 34079125]; RAB4A (BioGRID) [PMID 37232246]; RAB5A (BioGRID) [PMID 34079125]; RAB5C (BioGRID) [PMID 34079125]; RAB7A (BioGRID) [PMID 34432599]; RAB9A (BioGRID) [PMID 34079125]; RAC1 (BioGRID) [PMID 31871319]; RAC2 (BioGRID) [PMID 31871319].
MCAM interacts with RAC3 (BioGRID) [PMID 31871319]; RARA (BioGRID) [PMID 30021884]; RHOA (BioGRID) [PMID 31871319]; RHOB (BioGRID) [PMID 31871319, 34079125]; RHOC (BioGRID) [PMID 31871319]; RHOD (BioGRID) [PMID 31871319]; RHOF (BioGRID) [PMID 31871319]; RHOG (BioGRID) [PMID 31871319]; RHOH (BioGRID) [PMID 31871319]; RHOJ (BioGRID) [PMID 31871319]; RHOQ (BioGRID) [PMID 31871319]; RHOU (BioGRID) [PMID 31871319]; RHOV (BioGRID) [PMID 31871319]; RICTOR (BioGRID) [PMID 31665642]; RND1 (BioGRID) [PMID 31871319]; RND2 (BioGRID) [PMID 31871319]; RND3 (BioGRID) [PMID 31871319]; RNF4 (BioGRID) [PMID 29180619]; RPS6KA2 (BioGRID) [PMID 31678930]; SELE (IntAct/DIP) [PMID 19889975]; SHROOM1 (BioGRID) [PMID 19137261]; STX4 (BioGRID) [PMID 34079125]; STX7 (BioGRID) [PMID 34079125]; TGOLN2 (IntAct/BioGRID) [PMID 29568061, 35696571]; TMEM17 (IntAct/BioGRID) [PMID 26638075].
MCAM interacts with TMEM216 (IntAct/BioGRID) [PMID 26638075]; TMPRSS11B (BioGRID) [PMID 34709727]; TNPO3 (BioGRID) [PMID 33961781]; TRIM67 (BioGRID) [PMID 36215168]; TSPAN5 (IntAct) [PMID 26686862]; UBE2O (IntAct) [PMID 19549727]; VDAC1 (BioGRID) [PMID 31536960]; VDAC3 (BioGRID) [PMID 31536960]; VIRMA (BioGRID) [PMID 29507755].